Relations of Homo sapiens MIR20A in curated interaction databases, through Pathway Commons

MIR20A interacts with AIMP2 (BioGRID) [PMID 28431233]; APOBEC3B (BioGRID) [PMID 28431233]; ATF1 (BioGRID) [PMID 28431233]; C1QBP (BioGRID) [PMID 28431233]; CRTAP (BioGRID) [PMID 28431233]; DARS1 (BioGRID) [PMID 28431233]; DDX1 (BioGRID) [PMID 28431233]; DDX21 (BioGRID) [PMID 28431233]; DDX3X (BioGRID) [PMID 28431233]; DDX3Y (BioGRID) [PMID 28431233]; DHX36 (BioGRID) [PMID 28431233]; DZIP3 (BioGRID) [PMID 28431233]; EDC4 (BioGRID) [PMID 28431233]; EIF2AK2 (BioGRID) [PMID 28431233]; EPRS1 (BioGRID) [PMID 28431233]; ERAL1 (BioGRID) [PMID 28431233]; FAM98A (BioGRID) [PMID 28431233]; FUS (BioGRID) [PMID 28431233]; HNRNPA0 (BioGRID) [PMID 28431233]; HNRNPA1 (BioGRID) [PMID 28431233]; HNRNPA2B1 (BioGRID) [PMID 28431233]; HNRNPA3 (BioGRID) [PMID 28431233]; HNRNPF (BioGRID) [PMID 28431233]; HNRNPH1 (BioGRID) [PMID 28431233]; HNRNPH2 (BioGRID) [PMID 28431233].
MIR20A interacts with HNRNPH3 (BioGRID) [PMID 28431233]; HNRNPK (BioGRID) [PMID 28431233]; HNRNPL (BioGRID) [PMID 28431233]; HNRNPM (BioGRID) [PMID 28431233]; HNRNPR (BioGRID) [PMID 28431233]; IARS1 (BioGRID) [PMID 28431233]; IGF2BP1 (BioGRID) [PMID 28431233]; IGF2BP3 (BioGRID) [PMID 28431233]; KARS1 (BioGRID) [PMID 28431233]; KNOP1 (BioGRID) [PMID 28431233]; LARP7 (BioGRID) [PMID 28431233]; LIN28A (BioGRID) [PMID 28431233]; LRPPRC (BioGRID) [PMID 28431233]; LSM10 (BioGRID) [PMID 28431233]; LSM11 (BioGRID) [PMID 28431233]; MARS1 (BioGRID) [PMID 28431233]; MATR3 (BioGRID) [PMID 28431233]; MSI1 (BioGRID) [PMID 28431233]; MSI2 (BioGRID) [PMID 28431233]; MYEF2 (BioGRID) [PMID 28431233]; NOL6 (BioGRID) [PMID 28431233]; NONO (BioGRID) [PMID 28431233]; NUDT21 (BioGRID) [PMID 28431233]; PDCD11 (BioGRID) [PMID 28431233]; PLOD1 (BioGRID) [PMID 28431233].
MIR20A interacts with PRMT1 (BioGRID) [PMID 28431233]; PTBP1 (BioGRID) [PMID 28431233]; PTBP3 (BioGRID) [PMID 28431233]; PUF60 (BioGRID) [PMID 28431233]; PUM1 (BioGRID) [PMID 28431233]; RARS1 (BioGRID) [PMID 28431233]; RBM14 (BioGRID) [PMID 28431233]; RBM14-RBM4 (BioGRID) [PMID 28431233]; RBM4 (BioGRID) [PMID 28431233]; RTCB (BioGRID) [PMID 28431233]; SF3B1 (BioGRID) [PMID 28431233]; SF3B2 (BioGRID) [PMID 28431233]; SF3B3 (BioGRID) [PMID 28431233]; SFPQ (BioGRID) [PMID 28431233]; SUGP2 (BioGRID) [PMID 28431233]; SYNCRIP (BioGRID) [PMID 28431233]; TAF15 (BioGRID) [PMID 28431233]; TIAL1 (BioGRID) [PMID 28431233]; TRA2A (BioGRID) [PMID 28431233]; TRA2B (BioGRID) [PMID 28431233]; UPF1 (BioGRID) [PMID 28431233]; UTP20 (BioGRID) [PMID 28431233]; YBX1 (BioGRID) [PMID 28431233]; YBX3 (BioGRID) [PMID 28431233]; ZNF346 (BioGRID) [PMID 28431233].